Organism: Mus musculus
Source: miEAA, miRTarBase mature

microRNAs (10):
- mmu-miR-1187
- mmu-miR-1192
- mmu-miR-1198-5p
- mmu-miR-194-5p
- mmu-miR-466a-5p
- mmu-miR-466e-5p
- mmu-miR-466p-5p
- mmu-miR-495-3p
- mmu-miR-511-3p
- mmu-miR-871-5p

microRNA set: Pgm3
